Organism: Homo sapiens
Source: CellMarker 2.0
Tissue: Adipose tissue
Condition: normal

Marker genes (4):
- Synapsin: experiment (PMID 24251600)
- Tuj1: experiment (PMID 24251600)
- MAP2 (microtubule associated protein 2): experiment (PMID 24251600)
- RBFOX3 (RNA binding fox-1 homolog 3): experiment (PMID 24251600)

Cell type: Neuron, Adipose tissue
Cell Ontology: CL:0000540
Papers: Differentiation of human adipose-derived stem cells into neuron-like cells which are compatible with photocurable three-dimensional scaffolds. Tissue engineering. Part A 2013 (PMID 24251600)
